Duodenal atresia
Homo sapiens, Enrichr library Rare Diseases AutoRIF ARCHS4 Predictions

Set type: genes associated with a disease
Resource: https://amp.pharm.mssm.edu/geneshot/

Genes (200):
VWA1, ARHGEF34P, CHERP, INCENP, MYBBP1A, EEF2, CAD, EIF4G1, SERPINH1, ERF, CARM1, EIF5A, KLF5, SLC9A3, VARS1, CDC42BPG, HSD11B2, CLDN7, NECTIN2, EPS8L2, B3GNT3, FUBP3, PRPF19, ATAD3A, CMTM4,
HDGF, MYH14, CALR, USH1C, CDH17, HNF4A, DSG2, FUT3, DDB1, MYO1C, ABL1, FAM3D, PTK7, MGAT4B, SLC4A2, MLEC, PHRF1, SLC7A1, AHCY, MISP, LGALS4, INTS1, NOP9, LMNB2, SLC1A5,
CGN, ARHGEF16, MMP15, CBLC, TMEM54, TJP2, PYCR1, PPP5C, PCDH1, PES1, DHX37, TM9SF3, STRN4, DAB2IP, GIPC1, TSPAN8, SLC39A7, VAV2, CARD10, HNRNPL, LONP1, PTGES2, LAMB1, SERBP1, PDIA6,
NFE2L1, LARP1, DAG1, SMG5, NT5DC2, SERINC2, RRBP1, BAIAP2L1, EPCAM, ALDH18A1, VCP, ILF3, FRAS1, COPG1, SURF4, MYO5B, MST1R, TAOK2, ZC3H7B, PCNX3, PTPRF, NCOR2, FBXL19, KDELR1, LRP5,
CDH1, INF2, HNRNPM, SREBF2, RCC2, SND1, F11R, NACC1, ICMT, EIF3B, HDLBP, NR2F6, TRAF7, ST14, NELFB, GMDS, UBE3C, BSG, USP5, ACTN4, ITPR3, HCFC1, BCAR1, GANAB, FLNB,
EIF3A, CEP170B, KHSRP, CDC42BPB, SLC39A14, HNRNPAB, PSMD3, FGFR4, SMPD4, CCAR2, SENP3, CNOT12, PDIA3, GTF3C1, B4GALNT3, ATP1A1, PFAS, PRSS8, GPX2, GNA11, SEC61A1, DDX54, LRRC59, SCNN1A, HUWE1,
RAD23B, COL18A1, SCAF1, WDR5, CTNND1, NOMO1, TAF15, PLXNB2, PLCB3, SCRIB, PRRC2A, CCT7, AP3D1, CHPF, MUC13, NHSL3, ZDHHC5, GCN1, U2AF2, PTBP1, ACLY, EPHB4, TRIM28, CTNNA1, EPS8L3,
P4HB, ARHGEF5, LRPPRC, PRPF8, SNX33, MYO1D, UPF1, HYOU1, CDC42EP1, EPB41L2, LSR, PRKCSH, CAPN5, ATXN2L, MOGS, PDIA4, RAB17, SDF4, SLC27A4, SSRP1, EIF3C, SPINT1, SPINDOC, CLUH, ALYREF
